microRNA set: GO0042036 negative regulation of cytokine biosynthetic process
Species: Homo sapiens
Database: miEAA, miRWalk GO mature

microRNAs (15):
hsa-miR-10a-5p, hsa-miR-1229-3p, hsa-miR-132-3p, hsa-miR-15a-5p, hsa-miR-16-5p, hsa-miR-26b-5p, hsa-mir-31, hsa-miR-31-5p, hsa-miR-331-3p, hsa-miR-335-5p, hsa-miR-33a-5p, hsa-miR-505-3p, hsa-miR-7-5p, hsa-miR-92a-3p, hsa-miR-93-5p
